Organism: Homo sapiens
Source: PANTHER Pathway, Enrichment Map gene sets

Genes (5):
CCND2 CCND3 CCNE1 CINP RPA3

Pathway: Cell cycle
Identifier: P00013
